Organism: Rattus norvegicus
Source: miEAA, GO Annotations indirect mature

microRNAs (4):
rno-miR-150-5p rno-miR-29b-3p rno-miR-29a-3p rno-miR-203a-3p

microRNA set: positive regulation of protein kinase C signaling (GO:0090037)
